Organism: Canis lupus familiaris
Source: Gene Ontology annotations
Aspect: biological process
Evidence codes: IEA electronic annotation

Genes annotated directly (1):
- CORO1A (coronin 1A): involved in, IEA

GO term: natural killer cell degranulation
The regulated exocytosis of secretory granules containing preformed mediators such as perforin and granzymes by a natural killer cell.
Identifier: GO:0043320
Synonyms: natural killer cell granule exocytosis; NK cell degranulation; NK cell granule exocytosis
Parent terms: is a leukocyte degranulation; part of natural killer cell activation involved in immune response; part of natural killer cell mediated cytotoxicity
